# Short stature (part 5 of 5)

Organism: Homo sapiens
Source: Human Phenotype Ontology gene annotations

A height below that which is expected according to age and gender norms. Although there is no universally accepted definition of short stature, many refer to "short stature" as height more than 2 standard deviations below the mean for age and gender (or below the 3rd percentile for age and gender dependent norms).

Genes with this phenotype in their diseases, continued:
- BRIP1: Fanconi anemia (ORPHA:84, very frequent)
- PPP3CA: Non-specific early-onset epileptic encephalopathy (ORPHA:442835, occasional); arthrogryposis, cleft palate, craniosynostosis, and impaired intellectual development (OMIM:618265, 2/2); developmental and epileptic encephalopathy 91 (OMIM:617711, 1/6)
- TXNL4A: choanal atresia-hearing loss-cardiac defects-craniofacial dysmorphism syndrome (OMIM:608572, 2/14); Burn-McKeown syndrome (ORPHA:1200, occasional)
- KDM2B: neurodevelopmental disorder with congenital cardiac defects and variable renal and ocular abnormalities (OMIM:621474, 1/2)
- BBS9: Bardet-Biedl syndrome (ORPHA:110, frequent)
- MT-TP: MERRF (ORPHA:551, frequent)
- PNPLA6: Laurence-Moon syndrome (ORPHA:2377, frequent); Cerebellar ataxia-hypogonadism syndrome (ORPHA:1173, occasional); Oliver-McFarlane syndrome (OMIM:275400, 7/7); 1 more
- SIX6 (SIX homeobox 6): anophthalmia/microphthalmia-esophageal atresia syndrome (OMIM:206900, 1/9)
- PIK3C2A: Oculoskeletodental syndrome (ORPHA:557003, frequent); oculocerebrodental syndrome (OMIM:618440, 5/5)
- ESAM: neurodevelopmental disorder with intracranial hemorrhage, seizures, and spasticity (OMIM:620371, 3/3)
- KCTD1: scalp-ear-nipple syndrome (OMIM:181270, 1/17)
- RPL10: intellectual developmental disorder, X-linked, syndromic 35 (OMIM:300998, 1/4)
- TINF2: Hoyeraal-Hreidarsson syndrome (ORPHA:3322, very frequent); dyskeratosis congenita, autosomal dominant 3 (OMIM:613990); Dyskeratosis congenita (ORPHA:1775, frequent)
- GRIN2A: epilepsy, focal, with speech disorder and with or without impaired intellectual development (OMIM:245570, 3/7); Early-onset epileptic encephalopathy and intellectual disability due to GRIN2A mutation (ORPHA:289266, occasional)
- CTDP1: congenital cataracts-facial dysmorphism-neuropathy syndrome (OMIM:604168); Congenital cataracts-facial dysmorphism-neuropathy syndrome (ORPHA:48431, very frequent)
- SMC3: Cornelia de Lange syndrome 3 (OMIM:610759, 1/1); Cornelia de Lange syndrome (ORPHA:199, very frequent)
- ABL1: congenital heart defects and skeletal malformations syndrome (OMIM:617602, 4/6)
- ARID1A: intellectual disability, autosomal dominant 14 (OMIM:614607, 2/3)
- CCNQ: syndactyly-telecanthus-anogenital and renal malformations syndrome (OMIM:300707, 4/6); Syndactyly-telecanthus-anogenital and renal malformations syndrome (ORPHA:140952, very frequent)
- CPLANE1 (ciliogenesis and planar polarity effector complex subunit 1): Orofaciodigital syndrome type 6 (ORPHA:2754, frequent); orofaciodigital syndrome type 6 (OMIM:277170, 2/12)
- COX8A: mitochondrial complex IV deficiency, nuclear type 15 (OMIM:619059, 1/1)
- NOTCH2: acroosteolysis dominant type (OMIM:102500, 3/9); Hajdu-Cheney syndrome (ORPHA:955, very frequent)
- KISS1R (KISS1 receptor): central precocious puberty 1 (OMIM:176400)
- MYH7: Classic multiminicore myopathy (ORPHA:324604, frequent); myopathy, myosin storage, autosomal recessive (OMIM:255160, 3/3)
- MAP2K1 (mitogen-activated protein kinase kinase 1): cardiofaciocutaneous syndrome 3 (OMIM:615279); cardiofaciocutaneous syndrome 1 (OMIM:115150, 12/20); Cardiofaciocutaneous syndrome (ORPHA:1340, very frequent); 1 more
- ATP5PO: Isolated ATP synthase deficiency (ORPHA:254913, occasional)
- WRN: Werner syndrome (OMIM:277700, 10/11); Werner syndrome (ORPHA:902, very frequent)
- PSMC3IP: 46,XX gonadal dysgenesis (ORPHA:243, occasional)
- SYNJ1: Non-specific early-onset epileptic encephalopathy (ORPHA:442835, occasional)
- RAD21: Cornelia de Lange syndrome 4 (OMIM:614701); Trichorhinophalangeal syndrome type 2 (ORPHA:502, very frequent); Cornelia de Lange syndrome (ORPHA:199, very frequent)
- NODAL (nodal growth differentiation factor): Semilobar holoprosencephaly (ORPHA:220386, very frequent); Microform holoprosencephaly (ORPHA:280200, frequent); Midline interhemispheric variant of holoprosencephaly (ORPHA:93926, very frequent); 2 more
- MALT1: combined immunodeficiency due to MALT1 deficiency (OMIM:615468, 1/1)
- NANS: spondyloepimetaphyseal dysplasia, Genevieve type (OMIM:610442, 9/9)
- SUFU: Microform holoprosencephaly (ORPHA:280200, frequent)
- ABCB7: X-linked sideroblastic anemia with ataxia (OMIM:301310, 3/3)
- GPC4 (glypican 4): Keipert syndrome (ORPHA:2662, occasional)
- RPL11: Diamond-Blackfan anemia (ORPHA:124, occasional)
- ATP7A: Hirschsprung disease (ORPHA:388, occasional); Menkes disease (OMIM:309400)
- KMT2C: Kleefstra syndrome due to a point mutation (ORPHA:261652, occasional)
- SRY: 45,X/46,XY mixed gonadal dysgenesis (ORPHA:1772, very frequent)
- TREX1: Aicardi-Goutieres syndrome 1 (OMIM:225750, 1/1); Aicardi-Goutières syndrome (ORPHA:51, frequent)
- UFC1: neurodevelopmental disorder with spasticity and poor growth (OMIM:618076, 8/16)
- NTRK2: Non-specific early-onset epileptic encephalopathy (ORPHA:442835, occasional)
- TBC1D32: orofaciodigital syndrome IX (OMIM:258865)
- IFT140: short-rib thoracic dysplasia 9 with or without polydactyly (OMIM:266920, 8/12); Jeune syndrome (ORPHA:474, occasional)
- WARS1: Autosomal recessive primary microcephaly (ORPHA:2512, very frequent)
- TGDS: Pierre-Robin sequence-Manzke dysostosis-clinodactyly of the index finger syndrome (ORPHA:1388, frequent)
- ATP5MK: Isolated ATP synthase deficiency (ORPHA:254913, occasional)
- IHH: Acrocapitofemoral dysplasia (ORPHA:63446, very frequent); brachydactyly type A1 (OMIM:112500); Brachydactyly type A1 (ORPHA:93388, very frequent); 1 more
- DPH2: developmental delay with short stature, dysmorphic facial features, and sparse hair 2 (OMIM:620062, 3/3); Craniofacial dysplasia-short stature-ectodermal anomalies-intellectual disability syndrome (ORPHA:459061, very frequent)
- GINS1: combined immunodeficiency due to GINS1 deficiency (OMIM:617827, 4/4)
- RAD50: Nijmegen breakage syndrome-like disorder (OMIM:613078, 1/1)
- RAD51: Fanconi anemia (ORPHA:84, very frequent)
- BICRA: Coffin-Siris syndrome 12 (OMIM:619325, 3/12)
- PLOD2: Bruck syndrome (ORPHA:2771, very frequent); Bruck syndrome 2 (OMIM:609220)
- VPS13B: Cohen syndrome (ORPHA:193, frequent); Cohen syndrome (OMIM:216550, 1/1)
- SREBF1: Hirschsprung disease (ORPHA:388, occasional)
- AP1S2: X-linked intellectual disability-hypotonia-facial dysmorphism-aggressive behavior syndrome (ORPHA:85329, occasional)
- GNPTG: GNPTG-mucolipidosis (OMIM:252605, 2/3)
- GABRD: 1p36 deletion syndrome (ORPHA:1606, occasional)
- RPL18: Diamond-Blackfan anemia (ORPHA:124, occasional)
- PRMT7: short stature-brachydactyly-obesity-global developmental delay syndrome (OMIM:617157, 6/6)
- CLCN7 (Cl-/H+ antiporter 7): Albers-Schönberg osteopetrosis (ORPHA:53, frequent); hypopigmentation, organomegaly, and delayed myelination and development (OMIM:618541, 2/2)
- NIPBL: Cornelia de Lange syndrome 1 (OMIM:122470, 33/38); Cornelia de Lange syndrome (ORPHA:199, very frequent)
- SEC61A1: hyperuricemic nephropathy, familial juvenile type 4 (OMIM:617056, 2/4)
- CDH3: Hypotrichosis with juvenile macular degeneration (ORPHA:1573, very frequent)
- ATP6V1A: Non-specific early-onset epileptic encephalopathy (ORPHA:442835, occasional); Autosomal recessive cutis laxa type 2, classic type (ORPHA:357074, very frequent)
- ACTB: Developmental malformations-deafness-dystonia syndrome (ORPHA:79107, very frequent); Baraitser-Winter syndrome 1 (OMIM:243310)
- AASS: Saccharopinuria (ORPHA:3124, frequent); Hyperlysinemia (ORPHA:2203, frequent)
- PHKA2: Glycogen storage disease due to liver phosphorylase kinase deficiency (ORPHA:264580, occasional)
- SLX4: Fanconi anemia complementation group P (OMIM:613951); Fanconi anemia (ORPHA:84, very frequent)
- KIF1A: neuropathy, hereditary sensory, type 2C (OMIM:614213, 1/3)
- RAF1: Noonan syndrome (ORPHA:648, very frequent); LEOPARD syndrome 2 (OMIM:611554); Noonan syndrome 5 (OMIM:611553, 30/33); 1 more
- PAK3: intellectual developmental disorder, X-linked 30 (OMIM:300558, 2/5)
- HNF1B: 17q12 microdeletion syndrome (ORPHA:261265, frequent); Mayer-Rokitansky-Küster-Hauser syndrome type 2 (ORPHA:2578, very frequent)
- COX7B: linear skin defects with multiple congenital anomalies 2 (OMIM:300887, 2/4); linear skin defects with multiple congenital anomalies 1 (OMIM:309801, 3/9)
- TWIST1: Saethre-Chotzen syndrome (ORPHA:794, occasional); Saethre-Chotzen syndrome (OMIM:101400)
- P4HB: Cole-Carpenter syndrome 1 (OMIM:112240, 2/2); Cole-Carpenter syndrome (ORPHA:2050, very frequent)
- OTUD5: multiple congenital anomalies-neurodevelopmental syndrome, X-linked (OMIM:301056, 7/10)
- CEP290 (centrosomal protein 290): Senior-Loken syndrome (ORPHA:3156, very frequent); Bardet-Biedl syndrome (ORPHA:110, frequent)
- MT-ND4: MELAS (ORPHA:550, frequent)
- CHST3 (carbohydrate sulfotransferase 3): Larsen-like syndrome, B3GAT3 type (OMIM:245600, 18/22); spondyloepiphyseal dysplasia with congenital joint dislocations (OMIM:143095, 15/15)
- SLC2A1: encephalopathy due to GLUT1 deficiency (OMIM:606777, 1/1); Hereditary cryohydrocytosis with reduced stomatin (ORPHA:168577, occasional); Stomatin-Deficient Cryohydrocytosis with Mental Retardation, Seizures, Cataracts, and Massive Hepatosplenomegaly (OMIM:608885)
- AP4M1: Severe intellectual disability and progressive spastic paraplegia (ORPHA:280763, frequent)
- TELO2: TELO2-related intellectual disability-neurodevelopmental disorder (ORPHA:488642, frequent)
- MAN1B1: Rafiq syndrome (OMIM:614202, 3/12)
- DNAJC30: Williams syndrome (ORPHA:904, very frequent)
- CRELD1 (CRELD disulfide isomerase 1): Jeffries-Lakhani neurodevelopmental syndrome (OMIM:620771, 2/18)
- PAM16: autosomal recessive spondylometaphyseal dysplasia, Megarbane type (OMIM:613320)
- UFSP2: Non-specific early-onset epileptic encephalopathy (ORPHA:442835, occasional); spondyloepimetaphyseal dysplasia, di rocco type (OMIM:617974, 1/1)
- ANTXR1: GAPO syndrome (OMIM:230740, 4/4); GAPO syndrome (ORPHA:2067, very frequent)
- CYP2R1: Hypocalcemic vitamin D-dependent rickets (ORPHA:289157, frequent)
- WASHC4: intellectual developmental disorder, autosomal recessive 43 (OMIM:615817, 9/9)
- MATN3: multiple epiphyseal dysplasia type 5 (OMIM:607078, 3/7); Spondyloepimetaphyseal dysplasia, matrilin-3 type (ORPHA:156728, very frequent)
- GON7: Galloway-Mowat syndrome (ORPHA:2065, frequent)
- TMEM231: Orofaciodigital syndrome type 6 (ORPHA:2754, frequent)
- ATP6V1E1: autosomal recessive cutis laxa type 2C (OMIM:617402); Autosomal recessive cutis laxa type 2, classic type (ORPHA:357074, very frequent)
- MMP13: Metaphyseal anadysplasia (ORPHA:1040, very frequent); metaphyseal chondrodysplasia, Spahr type (OMIM:250400, 1/3)
- PBX1: Renal hypoplasia, bilateral (ORPHA:97362, occasional)
- NRAS: Noonan syndrome (ORPHA:648, very frequent); linear nevus sebaceous syndrome (OMIM:163200); Noonan syndrome 6 (OMIM:613224, 5/14)
- HIVEP2: intellectual developmental disorder, autosomal dominant 43 (OMIM:616977, 1/6)
- ELN: Williams-Beuren syndrome (OMIM:194050, frequent); Williams syndrome (ORPHA:904, very frequent)
- MT-TF: MERRF (ORPHA:551, frequent); MELAS (ORPHA:550, frequent)
- MT-ND1: MELAS (ORPHA:550, frequent)
- SRCAP (Snf2 related CREBBP activator protein): Floating-Harbor syndrome (ORPHA:2044, very frequent); Floating-Harbor syndrome (OMIM:136140)
- LIFR: Stüve-Wiedemann syndrome (ORPHA:3206, very frequent); Stüve-Wiedemann syndrome 1 (OMIM:601559, 2/6)
- OCRL: Oculocerebrorenal syndrome of Lowe (ORPHA:534, very frequent); Dent disease type 2 (OMIM:300555, 1/5); oculocerebrorenal syndrome (OMIM:309000)
- VPS37D: Williams syndrome (ORPHA:904, very frequent)
- GRM1: autosomal recessive spinocerebellar ataxia 13 (OMIM:614831, 7/10)
- BCL11A: Dias-Logan syndrome (OMIM:617101, 2/9)
- MTFMT: combined oxidative phosphorylation defect type 15 (OMIM:614947, occasional)
- HNF4A: Fanconi renotubular syndrome 4 with maturity-onset diabetes of the young (OMIM:616026)
- CASR: Neonatal severe primary hyperparathyroidism (ORPHA:417, very frequent); autosomal dominant hypocalcemia 1 (OMIM:601198, occasional)
- BUD13 (BUD13 spliceosome associated protein): achalasia-progeroid syndrome (OMIM:621123, 4/5)
- PNPLA2 (patatin like domain 2, triacylglycerol lipase): Neutral lipid storage disease with myopathy (ORPHA:98908, occasional); neutral lipid storage myopathy (OMIM:610717, 2/3)
- PARN (poly(A)-specific ribonuclease): Hoyeraal-Hreidarsson syndrome (ORPHA:3322, very frequent); Dyskeratosis congenita (ORPHA:1775, frequent)
- SLC12A1: Bartter disease type 1 (OMIM:601678)
- RIGI: Singleton-Merten syndrome 2 (OMIM:616298, 2/11)
- ERBB2: Hirschsprung disease (ORPHA:388, occasional)
- GTF2E2 (general transcription factor IIE subunit 2): trichothiodystrophy 6, nonphotosensitive (OMIM:616943, 2/2)
- OGDH: Oxoglutaric aciduria (ORPHA:31, very frequent)
- AAAS (aladin WD repeat nucleoporin): triple-A syndrome (OMIM:231550); Triple A syndrome (ORPHA:869, frequent)
- ANKLE2: Autosomal recessive primary microcephaly (ORPHA:2512, very frequent); microcephaly 16, primary, autosomal recessive (OMIM:616681)
- IDS: mucopolysaccharidosis type 2 (OMIM:309900, 82/210)
- FANCG: Fanconi anemia (ORPHA:84, very frequent)
- POU1F1: pituitary hormone deficiency, combined, 1 (OMIM:613038, 1/1)
- LMNB1: microcephaly 26, primary, autosomal dominant (OMIM:619179, 6/7); Autosomal dominant primary microcephaly (ORPHA:2514, very frequent)
- BPTF: neurodevelopmental disorder with dysmorphic facies and distal limb anomalies (OMIM:617755, 4/10)
- GRIA3: X-linked intellectual disability due to GRIA3 mutations (ORPHA:364028, occasional); syndromic X-linked intellectual disability 94 (OMIM:300699, 4/5)
- ATPAF2 (ATP synthase mitochondrial F1 complex assembly factor 2): Isolated ATP synthase deficiency (ORPHA:254913, occasional)
- FRYL: Pan-Chung-Bellen syndrome (OMIM:621049, 1/11)
- CENPE: Seckel syndrome (ORPHA:808, very frequent); microcephaly 13, primary, autosomal recessive (OMIM:616051, 2/2); Autosomal recessive primary microcephaly (ORPHA:2512, very frequent)
- DDHD2: Autosomal recessive spastic paraplegia type 54 (ORPHA:320380, occasional); hereditary spastic paraplegia 54 (OMIM:615033)
- INVS (inversin): Senior-Loken syndrome (ORPHA:3156, very frequent)
- KCNAB2: 1p36 deletion syndrome (ORPHA:1606, occasional)
- CEP57: Mosaic variegated aneuploidy syndrome (ORPHA:1052, very frequent); mosaic variegated aneuploidy syndrome 2 (OMIM:614114, 5/5)
- MMP2: multicentric osteolysis, nodulosis, and arthropathy (OMIM:259600)
- LSM11: Aicardi-Goutières syndrome (ORPHA:51, frequent)
- TRIM32: Bardet-Biedl syndrome (ORPHA:110, frequent)
- RNU7-1: Aicardi-Goutières syndrome (ORPHA:51, frequent)
- KAT6B (lysine acetyltransferase 6B): Genitopatellar syndrome (ORPHA:85201, occasional)
- OFD1: Orofaciodigital syndrome type 6 (ORPHA:2754, frequent); Joubert syndrome 10 (OMIM:300804, 1/1); orofaciodigital syndrome I (OMIM:311200)
- NCAPD2: microcephaly 21, primary, autosomal recessive (OMIM:617983, 1/1)
- DDB2: Xeroderma pigmentosum (ORPHA:910, occasional)
- MBTPS1: spondyloepiphyseal dysplasia, kondo-fu type (OMIM:618392, 1/1)
- TMEM270 (transmembrane protein 270): Williams syndrome (ORPHA:904, very frequent)
- DONSON: microcephaly, short stature, and limb abnormalities (OMIM:617604, 29/29)
- SASS6: Autosomal recessive primary microcephaly (ORPHA:2512, very frequent)
- SP7: Craniodiaphyseal dysplasia (ORPHA:1513, very frequent); osteogenesis imperfecta type 12 (OMIM:613849, 1/1)
- EXOSC2 (exosome component 2): retinitis pigmentosa-hearing loss-premature aging-short stature-facial dysmorphism syndrome (OMIM:617763, 3/3)
- ALMS1: Alström syndrome (ORPHA:64, very frequent); Alstrom syndrome (OMIM:203800, 1/1)
- GRHL2: nail and teeth abnormalities-marginal palmoplantar keratoderma-oral hyperpigmentation syndrome (OMIM:616029, 6/6)
- CEP19: Bardet-Biedl syndrome (ORPHA:110, frequent)
- NLRC4: periodic fever-infantile enterocolitis-autoinflammatory syndrome (OMIM:616050, 2/3)
- WNT1: osteogenesis imperfecta type 15 (OMIM:615220)
- NUS1: Non-specific early-onset epileptic encephalopathy (ORPHA:442835, occasional)
- ALPK3 (alpha kinase 3): cardiomyopathy, familial hypertrophic 27 (OMIM:618052, 9/15)
- FOXE1: Athyreosis (ORPHA:95713, frequent)
- RAB33B (RAB33B, member RAS oncogene family): Smith-McCort dysplasia 2 (OMIM:615222, 4/4)
- FAAP100: Fanconi anemia (ORPHA:84, very frequent)
- CARS1: microcephaly, developmental delay, and brittle hair syndrome (OMIM:618891, 2/4)
- FANCA: Fanconi anemia (ORPHA:84, very frequent); Fanconi anemia complementation group A (OMIM:227650)
- CFAP418: Bardet-Biedl syndrome (ORPHA:110, frequent)
- MID1: Opitz GBBB syndrome (ORPHA:2745, frequent)
- RBSN: congenital myelofibrosis with anemia, neutropenia, developmental delay, and ocular abnormalities (OMIM:620939, 2/3)
- FMR1: Xq27.3q28 duplication syndrome (ORPHA:261483, very frequent)
- SELENON: Classic multiminicore myopathy (ORPHA:324604, frequent); rigid spine muscular dystrophy 1 (OMIM:602771, 16/17)
- ACAN: short stature and advanced bone age, with or without early-onset osteoarthritis and/or osteochondritis dissecans (OMIM:165800, 8/9)
- RPL9: Diamond-Blackfan anemia (ORPHA:124, occasional)
- PPP2R3C: gonadal dysgenesis, dysmorphic facies, retinal dystrophy, and myopathy (OMIM:618419, 1/4); XY type gonadal dysgenesis-associated anomalies syndrome (ORPHA:1770, frequent)
- FARSA: Rajab interstitial lung disease with brain calcifications 2 (OMIM:619013, 1/1)
- RRM2B: Rod-Cone Dystrophy, Sensorineural Deafness, and Fanconi-Type Renal Dysfunction (OMIM:268315, 1/6); Kearns-Sayre syndrome (ORPHA:480, occasional)
- SERPINH1 (serpin family H member 1): osteogenesis imperfecta type 10 (OMIM:613848)
- SOS2: Noonan syndrome 9 (OMIM:616559, 2/4); Noonan syndrome (ORPHA:648, very frequent)
- ATP5F1A: Isolated ATP synthase deficiency (ORPHA:254913, occasional)
- LHX1: 17q12 microdeletion syndrome (ORPHA:261265, frequent)
- MAP3K7 (mitogen-activated protein kinase kinase kinase 7): cardiospondylocarpofacial syndrome (OMIM:157800, 5/5)
- NECAP1: Non-specific early-onset epileptic encephalopathy (ORPHA:442835, occasional)
- STAMBP: microcephaly-capillary malformation syndrome (OMIM:614261, occasional)
- MORC2: developmental delay, impaired growth, dysmorphic facies, and axonal neuropathy (OMIM:619090, 18/20)
- KIF7: Multiple epiphyseal dysplasia-macrocephaly-facial dysmorphism syndrome (ORPHA:166024, frequent); Orofaciodigital syndrome type 6 (ORPHA:2754, frequent)
- NSD2 (nuclear receptor binding SET domain protein 2): Rauch-Steindl syndrome (OMIM:619695, 2/3); Wolf-Hirschhorn syndrome (OMIM:194190, frequent)
- SEMA5A (semaphorin 5A): Monosomy 5p syndrome (ORPHA:281, frequent)
- CA8: Dysequilibrium syndrome (ORPHA:1766, frequent)
- OSTM1: autosomal recessive osteopetrosis 5 (OMIM:259720)
- INSR: Rabson-Mendenhall syndrome (ORPHA:769, frequent); Rabson-Mendenhall syndrome (OMIM:262190)
- EIF2AK3: Wolcott-Rallison syndrome (OMIM:226980); Wolcott-Rallison syndrome (ORPHA:1667, very frequent)
- PEX5: Infantile Refsum disease (ORPHA:772, very frequent); Neonatal adrenoleukodystrophy (ORPHA:44, very frequent); rhizomelic chondrodysplasia punctata type 5 (OMIM:616716, 4/4); 1 more
- MPV17: mitochondrial DNA depletion syndrome 6 (hepatocerebral type) (OMIM:256810)
- SKIC3: Trichohepatoenteric syndrome (ORPHA:84064, frequent); trichohepatoenteric syndrome 1 (OMIM:222470)
- HRAS: Costello syndrome (OMIM:218040); linear nevus sebaceous syndrome (OMIM:163200); Costello syndrome (ORPHA:3071, very frequent)
- PAPSS2: spondyloepimetaphyseal dysplasia, PAPSS2 type (OMIM:612847)
- CBL: Noonan syndrome (ORPHA:648, very frequent); CBL-related disorder (OMIM:613563, occasional)
- SCN1A: Non-specific early-onset epileptic encephalopathy (ORPHA:442835, occasional)
- DIAPH1: Progressive microcephaly-seizures-cortical blindness-developmental delay syndrome (ORPHA:477814, frequent); progressive microcephaly-seizures-cortical blindness-developmental delay syndrome (OMIM:616632, 7/9)
- CDIN1: congenital dyserythropoietic anemia type type 1B (OMIM:615631, occasional)
- MT-TS2: MERRF (ORPHA:551, frequent); MELAS (ORPHA:550, frequent)
- SLC4A4: autosomal recessive proximal renal tubular acidosis (OMIM:604278, 3/3)
- MYH8: trismus-pseudocamptodactyly syndrome (OMIM:158300); Trismus-pseudocamptodactyly syndrome (ORPHA:3377, very frequent)
- NUP85: Seckel syndrome (ORPHA:808, very frequent); nephrotic syndrome, type 17 (OMIM:618176, 1/4)
- MARS2 (methionyl-tRNA synthetase 2, mitochondrial): combined oxidative phosphorylation defect type 25 (OMIM:616430, 2/2)
- TMEM165: TMEM165-congenital disorder of glycosylation (OMIM:614727)
- PWAR1: Prader-Willi syndrome (OMIM:176270, very frequent)
- TRIM37: mulibrey nanism (OMIM:253250, 41/42); Mulibrey nanism (ORPHA:2576, very frequent)
- FAS: Vogt-Koyanagi-Harada disease (ORPHA:3437, frequent)
- KCNA2 (potassium voltage-gated channel subfamily A member 2): Non-specific early-onset epileptic encephalopathy (ORPHA:442835, occasional)
- FGFR3: Saethre-Chotzen syndrome (ORPHA:794, occasional); Thanatophoric dysplasia type 2 (ORPHA:93274, very frequent)
- NSMCE2: Seckel syndrome (ORPHA:808, very frequent)
- KCNJ2: Andersen-Tawil syndrome (ORPHA:37553, frequent); Andersen-Tawil syndrome (OMIM:170390, 1/2)
- GUSB: mucopolysaccharidosis type 7 (OMIM:253220, 24/30)
- KIF23: Congenital dyserythropoietic anemia type III (ORPHA:98870, very rare)
- CPLX1: Wolf-Hirschhorn syndrome (OMIM:194190, frequent)
- AP3B2: Non-specific early-onset epileptic encephalopathy (ORPHA:442835, occasional)
- GINS3: Meier-Gorlin syndrome 9 (OMIM:621512, 7/8)
- MANF: diabetes, deafness, developmental delay, and short stature syndrome (OMIM:620651, 2/2)
- HERC2: Prader-Willi syndrome (OMIM:176270, very frequent)
- DNAJC21: bone marrow failure syndrome 3 (OMIM:617052, 5/8); Shwachman-Diamond syndrome (ORPHA:811, frequent); Shwachman-Diamond syndrome 1 (OMIM:260400)
- IL6ST: immunodeficiency 94 with autoinflammation and dysmorphic facies (OMIM:619750, 1/1)
- CEP164: Senior-Loken syndrome (ORPHA:3156, very frequent)
- SEC23A: craniolenticulosutural dysplasia (OMIM:607812, 4/4); Craniolenticulosutural dysplasia (ORPHA:50814, very frequent)
- GTF3C3: neurodevelopmental disorder with dysmorphic facies, brain anomalies, and seizures (OMIM:621201, 1/3)
- RPS24: Diamond-Blackfan anemia (ORPHA:124, occasional)
- ARID1B: 6q25.2q25.3 microdeletion syndrome (ORPHA:251056, frequent); Coffin-Siris syndrome 1 (OMIM:135900)
- KCNC2: Non-specific early-onset epileptic encephalopathy (ORPHA:442835, occasional)
- CAPN15: oculogastrointestinal-neurodevelopmental syndrome (OMIM:619318, 1/5)
- TOPORS: Orofaciodigital syndrome type 6 (ORPHA:2754, frequent)
- UFD1: 22q11.2 deletion syndrome (ORPHA:567, frequent)
- PUS7: intellectual developmental disorder with abnormal behavior, microcephaly, and short stature (OMIM:618342, 6/8)
- MT-TQ: MERRF (ORPHA:551, frequent); MELAS (ORPHA:550, frequent)
- PCCB: propionic acidemia (OMIM:606054)
- AGL: Glycogen storage disease due to glycogen debranching enzyme deficiency (ORPHA:366, very frequent); glycogen storage disease III (OMIM:232400)
- ITGB6: Alopecia-intellectual disability syndrome (ORPHA:2850, frequent)
- WIPI2: intellectual developmental disorder with short stature and variable skeletal anomalies (OMIM:618453)
- DDC (dopa decarboxylase): Aromatic L-amino acid decarboxylase deficiency (ORPHA:35708, occasional)
- IFITM5: osteogenesis imperfecta type 5 (OMIM:610967, 4/7)
- AK2: reticular dysgenesis (OMIM:267500, 1/1)
- MSMO1: microcephaly-congenital cataract-psoriasiform dermatitis syndrome (OMIM:616834, 1/1)
- AP4B1: Severe intellectual disability and progressive spastic paraplegia (ORPHA:280763, frequent); hereditary spastic paraplegia 47 (OMIM:614066, occasional)
- SHROOM4: X-linked intellectual disability, Stocco Dos Santos type (ORPHA:85288, frequent)
- RPL31: Diamond-Blackfan anemia (ORPHA:124, occasional)
- EPG5: Vici syndrome (ORPHA:1493, very frequent)
- XRCC2: Fanconi anemia (ORPHA:84, very frequent)
- TOMM7 (translocase of outer mitochondrial membrane 7): Garg-Mishra progeroid syndrome (OMIM:620601, 2/2)
- DYNC2I2: Jeune syndrome (ORPHA:474, occasional)
- HSPG2: Schwartz-Jampel syndrome (ORPHA:800, very frequent); 1p36 deletion syndrome (ORPHA:1606, occasional); Schwartz-Jampel syndrome type 1 (OMIM:255800, 17/21)
- SNORD115-1: Prader-Willi syndrome (OMIM:176270, very frequent)
- BMP1: osteogenesis imperfecta type 13 (OMIM:614856, 2/2)
- GRIA4 (glutamate ionotropic receptor AMPA type subunit 4): neurodevelopmental disorder with or without seizures and gait abnormalities (OMIM:617864, 1/5)
- BANF1: Nestor-Guillermo progeria syndrome (OMIM:614008, 2/2)
- BCAS3: Hengel-Maroofian-Schols syndrome (OMIM:619641, 11/14)
- SEL1L: neurodevelopmental disorder with hypotonia, poor growth, dysmorphic facies, and agammaglobulinemia (OMIM:621068, 4/4); progressive ataxia absent speech neurodevelopmental disorder with poor growth and dysmorphic facies (OMIM:621067, 5/5)
- MT-CO2: MELAS (ORPHA:550, frequent)
- KDM6A: Kabuki syndrome (ORPHA:2322, frequent); Kabuki syndrome 2 (OMIM:300867, 5/5); Kabuki syndrome 1 (OMIM:147920, 11/20)
- TP53RK: Galloway-Mowat syndrome 4 (OMIM:617730, 1/4); Galloway-Mowat syndrome (ORPHA:2065, frequent)
- EXOC6B: spondyloepimetaphyseal dysplasia with joint laxity, type 3 (OMIM:618395)
- C18orf32: glycosylphosphatidylinositol biosynthesis defect 25 (OMIM:619985, 1/1)
- COL2A1: spondyloepiphyseal dysplasia Stanescu type (OMIM:616583, 2/3); Legg-Calvé-Perthes disease (ORPHA:2380, very frequent); Achondrogenesis type 2 (ORPHA:93296, frequent); 7 more
- SMC1A: Semilobar holoprosencephaly (ORPHA:220386, very frequent); Cornelia de Lange syndrome 2 (OMIM:300590); Cornelia de Lange syndrome (ORPHA:199, very frequent)

Genes in whose patients this phenotype was looked for and not seen (16):
- CDSN (corneodesmosin): peeling skin syndrome 1 (OMIM:270300, 0/4)
- RNU5B-1 (RNA, U5B small nuclear 1): neurodevelopmental disorder with seizures and joint laxity (OMIM:621302, 0/10)
- MSL2 (MSL complex subunit 2): Karayol-Borroto-Haghshenas neurodevelopmental syndrome (OMIM:620985, 0/18)
- GTF2H4 (general transcription factor IIH subunit 4): (OMIM:621435, 0/1)
- COL2A1 : vitreoretinopathy with phalangeal epiphyseal dysplasia (OMIM:619248, 0/2)
- TP63 : orofacial cleft 8 (OMIM:618149, 0/1)
- EXT2 : exostoses, multiple, type 2 (OMIM:133701, 0/10)
- SRCAP : developmental delay, hypotonia, musculoskeletal defects, and behavioral abnormalities (OMIM:619595, 0/30)
- SLC13A1 : hyposulfatemia with skeletal dysplasia (OMIM:621654, 0/3)
- RAB3A (RAB3A, member RAS oncogene family): Spinocerebellar ataxia 52 (OMIM:621535, 0/8)
- JKAMP (JNK1/MAPK8 associated membrane protein): neurodevelopmental disorder with seizures and impaired intellectual and language development (OMIM:621533, 0/2)
- ANKH (ANKH inorganic pyrophosphate transport regulator): craniometaphyseal dysplasia, autosomal dominant (OMIM:123000, 0/3)
- TRPV4 : Femur Head Necrosis (OMIM:617383, 0/4)
- FGFR3 : Muenke syndrome (OMIM:602849, 0/34)
- UNC13A : neurodevelopmental disorder with speech delay, movement abnormalities, and seizures (OMIM:621456, 0/11)
- CTNNA2 (catenin alpha 2): cortical dysplasia, complex, with other brain malformations 9 (OMIM:618174, 0/7)

Further genes annotated to more specific terms (89):
PYCR1, PEX7, LRRC7, EVC, DDRGK1, PCGF2, P3H1, GMNN, ANTXR2, EXTL3, EPRS1, KDELR2, SLC13A1, AGPS, SDHAF1, SGMS2, BMPER, SCNN1A, PPIB, MIR140, CHST11, DNMT3A, MIA3, SMPD4, ATP11A,
MTOR, PTBP1, LARP7, HSPA9, SELENOI, DCC, CANT1, PKDCC, DOCK3, SCNN1G, CYP19A1, EVC2, INPPL1, KIF11, GPX4, SALL4, TONSL, DDR2, RMP64, CTSA, ALG9, POC1A, C1GALT1C1, TRAPPC2, FOXA2,
DLX5, AGO1, CENPT, HHAT, COMP, SCNN1B, HADH, SLC35D1, CTNNB1, GNPNAT1, GORAB, GALNS, RPL13, CRIPT, IFT122, PLAG1, SDHB, DPP9, NKX3-2, TKT, CHD6, PRKACA, ARSK, GHRHR, DRG1,
ROBO3, EIF2S3, ORC1, SDHD, ALG12, MAB21L2, SIK3, PRKACB, CLPB, NPR2, MESD, PTCD3, HS2ST1, LBR

Identifier: HP:0004322
Synonyms: Decreased body height; Height less than 3rd percentile; Small stature; Stature below 3rd percentile
Parent terms: is a Abnormality of body height; is a Growth delay
Child terms with annotated genes: Pituitary dwarfism (10); Disproportionate short stature (144); Proportionate short stature (158); Birth length less than 3rd percentile (16)
